# fibroblast growth factor receptor apoptotic signaling pathway

Organism: Bos taurus
Source: Gene Ontology annotations
Aspect: biological process
Evidence codes: IEA electronic annotation

An apoptotic signaling pathway that starts with a ligand binding to, or being withdrawn from, a fibroblast growth factor receptor (FGFR).

Genes annotated directly (1):
- FGFR3 (fibroblast growth factor receptor 3): involved in, IEA

Identifier: GO:1902178
Synonyms: FGF receptor signaling pathway involved in apoptotic cell death; FGF receptor signaling pathway involved in apoptotic process; FGF receptor signaling pathway involved in apoptotic programmed cell death; FGF receptor signaling pathway involved in programmed cell death by apoptosis; FGF receptor signalling pathway involved in apoptotic cell death; FGF receptor signalling pathway involved in apoptotic process
Parent terms: is a fibroblast growth factor receptor signaling pathway; is a extrinsic apoptotic signaling pathway
